# regulation of Ras protein signal transduction (GO:0046578)

Organism: Drosophila melanogaster
Source: FlyEnrichr library GO Biological Process GeneRIF Predicted zscore
Set type: genes predicted for the term from their co-expression with genes already linked to it

Genes (34):
ADD1, Cenp-C, chif, cnk, Dcr-1, disp, dom, dx, E(bx), east, enok, fs(1)h, Girdin, H, hang, hop, jumu, kis, kug, mask, mei-41, Mi-2, Mgtor, nej, nito,
Nup153, Nup358, Polr2A, psq, RhoGEF2, rictor, rno, Rok, Sym
